# FEXOFENADINE HYDROCHLORIDE

Organism: Homo sapiens
Source: DSigDB
Evidence: text mining of abstracts

Genes named with it (8):
- SLCO1A2 (solute carrier organic anion transporter family member 1A2): PMID 20869437, 23878024, 20644253, 21780830, 21039758, 20797388
- HLP (hyperkeratosis lenticularis perstans): PMID 23264447, 22273859, 22335429, 24067429, 24038489, 23381882
- NFKBIL1 (NFKB inhibitor like 1): PMID 24782370, 23115085, 23381882, 20839930, 21039758
- SLCO2B1 (solute carrier organic anion transporter family member 2B1): PMID 20869437, 21593283, 23264447, 21280267, 21280267, 21780830
- DHX8 (DEAH-box helicase 8): PMID 21188040, 20886023, 22286689, 23776699, 21664903, 25020133
- CDT1 (chromatin licensing and DNA replication factor 1): PMID 20456735, 20306185, 20306185, 21833762, 21950458, 21950458
- IL13 (interleukin 13): PMID 21969990, 24633780, 23394513, 21306788, 23958393, 23524648
- GALP (galanin like peptide): PMID 23643576, 24826012, 21356091, 22188412, 21995184, 23268457
